Organism: Homo sapiens
Source: TISSUES (Jensen lab), knowledge channel; confidence from 1 to 5
Aspect: BrendaTissueOBO

Genes annotated directly: confidence 4, UniProtKB-RC (92):
ABI1, ACE, ADAM15, ADD2, AKAP12, ANGPT2, ANXA2, ARL1, ARL4A, ATOH8, BCL2A1, BMAL2, BUB1B, CA5A, CC2D1B, CCN2, CEBPA, CETN2, CFLAR, CHST1, CHST2, COL15A1, CUX1, DGKE, DIO2,
ECE1, ECSCR, ELOA, EMCN, ENG, ENTPD1, ESM1, FADD, FGF5, FGFR1, FIBP, FLT1, FN1, GP1BB, HERPUD1, IFT74, ITGBL1, JAG1, KCNIP2, KCNMA1, KDR, LDHA, LRP8, MPP1, MYL9,
MYLK, NDOR1, NDRG1, NDST1, NOS3, P4HA3, PDE4D, PHLDA2, PLAT, PLTP, POLI, PPP1CB, PPP2R5C, PRSS23, PTPN11, RIPK1, RORA, RPL14, S1PR1, SCARF1, SELE, SKIL, SLC12A6, SMAD7, SPRY4,
STYX, TCF15, TDP2, TLE5, TNFAIP2, TNFAIP8, TNFRSF25, TNFSF15, TNFSF18, TXNDC17, VAMP1, VCAM1, VWF, ZDBF2, ZNF71, ZRANB1, ZYX

Term: umbilical cord
A cord arising from the navel that connects the fetus with the placenta.
Identifier: BTO:0001415
Parent terms: part of fetus; part of placenta
Child terms with annotated genes: umbilical artery (3); umbilical vein (79); umbilical smooth muscle (1)
